microRNA family: miR-124-3p.1
Species: Mus musculus
Database: TargetScan Mouse
Method: predicted from conserved seed matches in 3' UTRs; 8mer sites are usually the strongest, then 7mer-m8 and 7mer-A1

Predicted targets whose best site is 7mer-1a (397):
Pde4a Rhbdl3 Sord Osbpl3 Dmxl1 Golm2 Strn3 Chmp2b Stag2 Gprin3 Zfp113 Cdr2l Ell2 Enox1 Kcng3 Lmbr1 Btbd10 Icmt Ankrd13a Tjp1 Nav3 Rap2a Rab2a Nr5a2 Otud4
Marchf8 Arhgef7 Nptn Gas2l1 Cpne5 Zdhhc20 Tox Cep350 Extl3 Ppp2r5a Map1b Pank3 Eml5 Usf3 Etv1 Ric3 Slc1a4 Gnaq Kcnk3 Tbc1d9b Usp48 Tent4b Mapk10 Anxa5 Cnn3
Sugt1 Prrc1 Katna1 Triap1 Tmem248 Ccdc6 Col12a1 Acsl1 Mark1 Slc16a14 Ccdc92b Cacnb2 Slc41a2 Sncaip Ebf3 Pogk Glt8d1 Ap3m1 Casc3 Diaph1 Otud1 Gpr85 Wipf3 Cstf3 Lpcat2
Sdccag8 Dnaaf9 Piezo2 Kdelr2 Mycbp Gucd1 Sart3 Plagl2 Zfp292 Ulk2 Zfp608 Fbxo28 Ttc9 Lysmd3 Lcp1 Ccdc117 Slc31a1 Cotl1 Itga6 Ggt7 Zfp148 Neurod1 Ermp1 Snx6 Klhl17
Abhd2 Alcam Gzf1 Katnbl1 Snx4 Reep1 Ndufb9 Ndfip1 Gna13 Lrp6 Zfp706 Fkbp15 Yipf6 Git2 Tmem178b Sox12 Etf1 Tcf3 Fam222b Pptc7 Slc35b2 Lpin1 Pura Rab9b Ube2v2
Rufy2 Selenoi Map7 Cert1 Jmjd6 Fam219a Mtpn Rnf11 Nploc4 Arhgef4 Dpysl5 Mpc1 Mapk4 Fbrsl1 Pcsk6 Cacna2d1 Otud3 Pias1 Pik3ca Gpm6b Mtdh Asb1 Miga2 Pde7a Dusp6
Fzd8 Stimate Chst1 Sc5d Apbb2 Spry2 Mylip Pakap Pawr Map2k4 Sp2 Creb1 Jazf1 9330159F19Rik Tspoap1 Slc6a2 Lonrf1 Cbln4 Vsnl1 Rere Nol4 Marchf7 Septin11 Macrod2 Sirt1
Psmb5 Dtna Ptgr3 Adgra2 Hrh1 Zcchc14 Tob2 Surf4 Pdzd2 Ampd3 Snx9 Dctn4 Frmd4a Sec61a2 Rgs9 Igdcc4 Litaf Rpia Ccdc50 Gltp Rnf144a Kctd12 Arhgdia Ypel5 Tacc2
Slc9a6 Thsd7b Fgfr2 Ro60 Sdad1 Itpr3 Vangl2 Aak1 Yod1 Ppp6r3 Vat1l Lzic Ppp6r2 Prpf40a Slc8a1 Snx30 Ugcg Usp14 Mtmr12 Zbtb7c Gas2 Dmd Map3k3 Myo1c Jakmip1
Elovl5 Slc7a8 Atmin Larp4b Slc25a20 Tmem263 Tll1 Diaph2 Ccar1 Vangl1 Zdhhc17 Fam135b Tia1 Ezh2 Epha3 En2 Ttc3 Rab14 Snip1 Nxt2 Ptpn1 Klhl28 Spry1 Nwd2 Jph1
Gas1 Sgsm2 Nkain2 Cnot2 Akap5 Tmcc3 Bmp3 Kcnj2 Sbk1 Ralgps2 Cadps Myo5a Setbp1 Sigmar1 Slc48a1 Cntn3 Pid1 Elk4 Cbfb Zfp503 Slc6a5 Ak4 Atp6v0a2 Fbxo30 Macf1
Cdk18 Slc4a8 Ppara Rala Mllt3 Rbms3 Adcy1 Dip2b Zbtb39 Klf4 Vmp1 Cebpg Dnajb12 Zdhhc3 Sync Zdhhc8 Pla2g12a Xkr6 Ube2w Hace1 Gnpda2 Znrf3 Phldb2 Mynn Slain2
Peg3 Baz2b Mecp2 Gabra6 Bace1 Capn2 Sash1 Ebf1 Pdxk D16Ertd472e Sp3 Ust Myorg Adamts3 Parp1 Lman2l Raver2 Kctd8 Pgm2 Abr Epn2 Fhip1a Rybp Epha7 Lancl3
Ube2b Fam78a Cstf2 Hmgxb4 Klhl42 Desi2 Dicer1 Sgcd Larp1 Rab43 Ncoa2 Cntn1 Fnbp1l Ankfy1 Celsr3 Efnb2 Slc71a2 Txlna Ppp2r5e Mapre1 Lin28b Gga1 Asxl2 Med26 Ahcyl1
Tmem168 Zfp326 Akap19 Nhlrc2 Thrb Sec13 Mecom Mtx3 Mpzl1 Fkbp1b Nckipsd Rcbtb2 Mboat2 Abhd3 Bahd1 Oxsr1 Dync1li2 Itga11 Gpc4 Rwdd4a Pmepa1 Gpr50 Morc4 Gm45837 Rps6kb1
Arhgap32 Ak3 Osbpl6 Rufy3 Ralgps1 Tacc1 Anxa7 Nav2 Pter Pea15a Cacnb4 Pnn Rapgef2 Tmem178 Trps1 Cul5 Wdfy1 Hdac5 Sema6c 2900026A02Rik Farp1 Cacng5

Predicted targets whose best site is 7mer-m8 (869):
1700025G04Rik, 1700066M21Rik, 2510039O18Rik, Abca1, Abcd1, Abhd4, Abhd5, Abtb2, Acadvl, Acan, Ache, Acp2, Actn4, Adam19, Adamts9, Adcy6, Adcy9, Adgrl1, Adipor2, Adnp2, Agl, Ago1, Ago2, Ago3, Agpat5,
Agps, Aif1l, Ak2, Akap17b, Akap6, Aldh1l2, Aldh4a1, Aldh9a1, Alkal2, Ammecr1, Ammecr1l, Amot, Ankib1, Ankle2, Ankrd27, Ankrd44, Anks1, Anks1b, Ano5, Anxa4, Ap1g1, Ap1m2, Apba3, Apln, Aqp1,
Ar, Arfip1, Arhgap17, Arhgap39, Arhgef1, Arhgef37, Arhgef6, Arid5b, Ark2c, Ark2n, Arl5b, Armc1, Arpc1b, Arrb1, Arrdc1, Asf1a, Atad2b, Atl3, Atp1a1, Atp2b4, Atxn1l, Avl9, Axin1, B4galnt3, B4galt6,
Bach2, Barx2, Bcat1, Bckdha, Bcl11b, Bcl2l11, Bcl6, Bcl7a, Bcl9l, Bicd2, Bmf, Braf, Brat1, Brwd3, Btbd7, Btg2, C1galt1, C9orf72, Cacfd1, Cacna1e, Cacul1, Cadm1, Calcb, Calcoco1, Calu,
Camta1, Cand2, Capn1, Carnmt1, Cask, Caskin1, Casq2, Cav1, Cbll1, Cbx2, Cc2d1b, Ccdc177, Ccdc71l, Ccdc93, Ccny, Cd151, Cd82, Cdc14b, Cdc42ep3, Cdh2, Cdh4, Cdh9, Cebpa, Cep43, Cep85l,
Chic1, Chic2, Chrd, Chuk, Clcf1, Cldnd1, Clip3, Clmn, Clock, Cmpk1, Cmtm4, Cmtr2, Cnep1r1, Cnih4, Cnksr3, Cnot1, Commd1b, Cpd, Cpeb1, Cracd, Crat, Creb3l2, Crkl, Crtc3, Crybg3,
Cspp1, Csrp2, Ctc1, Ctdsp1, Ctdsp2, Ctdspl, Ctnnd1, Ctxn1, Cxadr, Cyb5a, Dact1, Dapk1, Dcaf5, Dcakd, Dcun1d5, Ddhd1, Ddx3x, Ddx3y, Dennd6a, Dgat2, Dgke, Dhrs1, Dipk2a, Dlg5, Dll4,
Dlx2, Dlx5, Dmrta1, Dnajb14, Dnm2, Dock5, Dram1, Dtx4, Dyrk2, E130308A19Rik, E2f3, E2f5, Eaf1, Eci2, Edrf1, Efnb1, Efnb3, Egr1, Egr2, Ehd3, Eif3b, Eif4ebp2, Elk3, Emc10, Emc3,
Emc8, Eml6, Enah, Endod1, Eny2, Epg5, Ephb4, Eps8, Ern1, Etv3, Evi5, Faf2, Fam114a1, Fam117a, Fam133b, Fam163a, Fam171a1, Fam171b, Fam174b, Fam204a, Fam219b, Fam234a, Fam53b, Fam76a, Fam76b,
Fam81a, Far1, Farsa, Fbxo10, Fbxo27, Fbxo38, Fbxo42, Fcho2, Fchsd2, Fign, Fli1, Flnb, Flrt1, Flrt3, Fmn1, Fmnl2, Fmr1, Fnbp1, Fosl2, Fpgs, Fras1, Frs2, Fsd1l, Fstl1, Fstl5,
Fubp1, Fundc2, Furin, Fxr1, Fxr2, Fzd4, G3bp1, G3bp2, Gabpb1, Gabrg3, Galc, Galnt10, Galnt4, Galnt9, Gapvd1, Garem1, Gata6, Gatad2b, Gcdh, Gch1, Gdap1l1, Gfpt2, Gid8, Ginm1, Gja5,
Gk5, Glis2, Gm20503, Gm28635, Gm9938, Gmcl1, Gmfb, Gna14, Gnai1, Gnai2, Gnai3, Gnal, Gng10, Gng2, Gpam, Gpatch8, Gpc1, Gpd2, Gpr101, Gpr153, Gpt2, Grb2, Grid1, Grin3a, Grsf1,
Gsk3b, Gsn, Gstk1, Gtf2a1, Gtf3c2, Gys1, Hadh, Hadha, Hdac4, Hebp2, Hectd2, Hepacam2, Hip1, Hivep1, Hivep2, Hivep3, Hmbox1, Hmgcr, Hnrnpa2b1, Homer2, Hoxa5, Hoxb1, Hspb8, Htatip2, Ice2,
Iffo2, Ift56, Igf2bp1, Ikzf2, Ildr2, Impact, Ino80d, Inpp5d, Insig2, Insm1, Ints15, Ipo8, Iqgap2, Irf1, Irf2bpl, Itga3, Itgb1, Itm2c, Itpkb, Itprid2, Itsn2, Jade1, Jag1, Jag2, Kank2,
Kat7, Kcna1, Kcnmb4, Kcnn3, Kcnq3, Kcnq5, Kcns2, Kctd5, Kif16b, Kif21b, Kif26a, Kif26b, Kif2a, Kif3a, Kirrel1, Klf13, Kpna3, Kpna4, Kpnb1, Lamc1, Lca5l, Ldlrap1, Lemd2, Lhx4, Limd2,
Lims1, Lingo2, Lingo3, Lix1, Lman1, Lmo3, Lmo4, Lnpk, Lnx2, Lrch4, Lrrc3, Lrrfip2, Luc7l2, Lzts1, Maml1, Manbal, Map3k1, Map3k11, Map3k13, Map3k2, Marveld1, Mat2a, Mbd5, Mcf2, Mcu,
Mcur1, Mdga2, Mdk, Memo1, Metap2, Mga, Mgat4a, Mib1, Mideas, Minar1, Mkx, Mlec, Mob1b, Mphosph9, Mpi, Mtm1, Mtmr10, Mtmr6, Mxd4, Mylk2, Myo19, Myo1e, Myo5b, Myo9a, Myrip,
N4bp1, Nap1l3, Nap1l5, Nat8l, Natd1, Nav1, Ncam2, Nck2, Ncoa4, Ndst1, Nebl, Negr1, Nfia, Nfib, Nhlh1, Niban2, Nipa1, Nkrf, Nlgn1, Nme4, Nmt1, Npat, Nr2c2, Nr3c1, Nr3c2,
Nr4a1, Nr4a3, Nras, Nrcam, Nrg1, Nrg2, Nrp1, Nrp2, Nsa2, Nsun2, Nthl1, Nufip2, Numa1, Nxf1, Nxn, Nynrin, Oaf, Onecut1, Onecut2, Onecut3, Oprk1, Orc2, Osbp, Osbpl10, Osbpl7,
Osbpl8, Ovol1, Ovol2, P4ha2, Pabir1, Pabir2, Pabpc4l, Padi2, Pafah1b1, Pak4, Palld, Pam, Pan3, Pank1, Papss2, Paqr9, Pard3, Parp9, Pax3, Pcdh17, Pcdh19, Pcdh7, Pcdh9, Pcdha10, Pcgf2,
Pde12, Pde4b, Pde5a, Pdik1l, Peak1, Peg10, Pfn4, Pgm1, Phactr3, Phf19, Phip, Phka1, Phldb1, Pi4k2b, Pik3ip1, Pikfyve, Pim1, Pim3, Pip4k2a, Pip4k2c, Pitpna, Pkn2, Plcb1, Plcxd3, Plec,
Plekhf1, Plod3, Plp2, Plxna3, Pml, Pnkd, Poc1b, Poglut1, Pou2f1, Ppif, Ppp1r13l, Ppp1r3b, Ppp1r3d, Prdm13, Prdm2, Prdx6, Prdx6b, Prkaa2, Prkd1, Prlr, Prox1, Prpf38b, Prps1, Prr14l, Prrg3,
Prtg, Pskh1, Ptpn11, Ptpn12, Ptpn14, Ptpn4, Ptprz1, Pus10, Rab11fip1, Rab11fip4, Rab11fip5, Rab22a, Rab27a, Rab38, Rab3d, Rad51d, Ralbp1, Ralgapb, Ralgds, Rap1a, Rap2b, Raph1, Rarg, Rassf3, Rassf5,
Raver1, Rb1cc1, Rbl1, Rbm12, Rbms1, Rcan1, Rcc2, Rcor1, Rdh10, Reep2, Reep3, Relch, Retreg1, Rfx4, Rfx5, Rhbdd1, Rhbdf1, Rilpl1, Ripor1, Rnf114, Rnf135, Rnf141, Rnf19a, Rnf216, Ror2,
Rpp25l, Rps6ka1, Rps6ka4, Rpusd1, Rras, Rsl1d1, Rtn4rl1, Rufy1, Rxra, Ryr1, Sall4, Samd12, Samd4, Sap30l, Sbno2, Scaf8, Scn2b, Scn7a, Scube3, Sdc4, Sdf2l1, Sdk1, Sema5a, Septin9, Sertad2,
Sesn3, Sfrp5, Sft2d2, Sfxn1, Sgcz, Sgk1, Sgms1, Sgms2, Sgpl1, Sgpp1, Sh3bp5l, Sh3kbp1, Sh3pxd2a, Sh3rf1, Shank2, Shc1, Shc3, Shc4, Shisa7, Shisa9, Shkbp1, Shroom4, Sik2, Ski, Slc12a2,
Slc12a5, Slc12a9, Slc17a5, Slc22a15, Slc22a21, Slc22a5, Slc25a1, Slc25a13, Slc25a37, Slc25a39, Slc25a45, Slc29a1, Slc2a13, Slc30a7, Slc34a2, Slc35a3, Slc35a4, Slc35f3, Slc35f5, Slc35g1, Slc38a12, Slc39a9, Slc44a2, Slc44a5, Slc5a3,
Slc7a1, Slc7a14, Slc9a2, Slc9a9, Slc9d1, Slco5a1, Slf2, Slit1, Slitrk2, Slitrk3, Slitrk4, Slitrk5, Smad4, Smad5, Smco4, Smcr8, Smim45, Smox, Smpd3, Smurf2, Snf8, Snta1, Sntb2, Sntg1, Snx18,
Snx5, Socs5, Sorl1, Sos1, Sos2, Sox8, Sp1, Sp7, Sp9, Spacdr, Spata13, Spock2, Spock3, Spopl, Sppl2a, Sptlc1, Sptlc2, Spty2d1, Srebf2, Srek1, Srgap1, Srpk3, Srsf6, Ssh2, Ssh3,
St3gal1, St6galnac5, St7l, St8sia2, St8sia4, Stard7, Steap3, Stk26, Stk38, Stk39, Strn, Styx, Suco, Sumf1, Svil, Svip, Syncrip, Sypl1, Syt14, Tada2b, Taf4b, Tal1, Tamalin, Tbc1d1, Tbc1d20,
Tbx19, Tcf4, Tdg, Tecpr2, Tenm1, Tet3, Tex261, Tfap4, Tfcp2l1, Tfeb, Tfrc, Tgfbr1, Thumpd1, Tjp2, Tle4, Tln1, Tmco4, Tmed10, Tmem117, Tmem150a, Tmem198b, Tmem245, Tmem259, Tmem260, Tmem63c,
Tmod1, Tmod2, Tnfsf11, Tnrc6b, Tom1, Tom1l1, Tomm34, Tpcn2, Traf6, Trappc10, Trib3, Trim11, Trim39, Trmt6, Trp53bp1, Trp53inp1, Trp53inp2, Tsen54, Tshz1, Tsku, Tspan15, Ttc7, Twsg1, Tysnd1, Ube2g1,
Ube2i, Ube2o, Ube3a, Ube4a, Ubn1, Ubn2, Ubr7, Unc5d, Unkl, Upf3b, Usp1, Usp24, Usp30, Usp38, Usp45, Usp49, Vcan, Vezf1, Vim, Vkorc1l1, Vldlr, Vps35, Vps37c, Vps4b, Vstm4,
Wasf2, Wdr44, Wdr48, Wdr54, Wdr81, Wipf2, Wipi2, Wnk1, Wnk3, Wtap, Xkr7, Xpo4, Xpo5, Xrn1, Yju2b, Yme1l1, Ythdf3, Ywhaq, Yy1, Zbtb11, Zbtb16, Zbtb35, Zbtb6, Zbtb7a, Zfand3,
Zfp189, Zfp213, Zfp239, Zfp275, Zfp36l1, Zfp36l2, Zfp652, Zfp661, Zfp687, Zfp740, Zfp831, Zfp9, Zhx3, Zkscan3, Zkscan4, Zmat3, Zmpste24, Zscan20, Zscan22

Predicted targets whose best site is 8mer (336):
0610030E20Rik, 4930453N24Rik, Abcc4, Acadsb, Acss1, Adgrg5, Aff4, Ahr, AI593442, Akt1s1, Akt2, Alg2, Amotl1, Antxr2, Anxa11, Arf2, Arfgef2, Arfgef3, Arih1, Arrdc3, Ascc2, Aspa, Atf7, Atf7ip, Atp7a,
B4galt1, Bcl2l13, Bloc1s6, Bmp6, Bmpr1a, Bmpr1b, Bpnt2, Brwd1, Calml4, Ccdc121rt1, Ccdc86, Ccdc89, Ccnd2, Cd164, Cdk13, Cdyl2, Cers2, Cgn, Chodl, Chp1, Chst14, Chsy1, Clic6, Col4a1, Cpox,
Cpt1a, Cptp, Crebrf, Csnk1d, Ctns, Cux1, Ddi2, Ddx6, Dennd1b, Dhcr24, Dlx3, Dmrt1, Dnajc1, Dnase2a, Dpy19l3, Dpy19l4, Dusp15, Ece1, Edem1, Ednrb, Eea1, Efhc1, Efhd1, Efna5, Eif3j1,
Enpp4, Entpd5, Esyt2, Ets1, Eya1, Eya2, Eya3, Eya4, Fa2h, Fam177a, Fam177a2, Fam199x, Fam78b, Ferry3, Fhip1b, Flot2, Fndc10, Foxq1, Frmd4b, Frmd8, Fzd5, Gabpb2, Galnt1, Gdap2, Gga2,
Glce, Gli3, Gria2, Gria3, Gria4, Gtf2e1, Hic1, Hif1an, Hipk1, Hipk2, Hipk3, Hlf, Inf2, Insyn1, Iqce, Iqgap1, Itga7, Itga8, Jam2, Kank1, Kcnj12, Kcnk10, Kcnk2, Kdm5a, Kdm5c,
Klf6, Klhl24, L2hgdh, Lats1, Lclat1, Lcor, Lemd3, Lhx2, Limch1, Lipe, Lmbrd1, Lmf2, Lpp, Lrfn1, Lrig1, Lrrc1, Lrrc57, Lrrc58, Magt1, Man2a1, Mapk14, Mb21d2, Med12l, Mef2a, Mitf,
Mmd2, Mocs1, Mrpl58, Mtcl2, Mtr, Mvp, Myadm, Myh10, Myh9, Myo10, Myrf, Myzap, Naa15, Nacc1, Nacc2, Nectin4, Nek9, Neurl1b, Nfatc1, Nfic, Nfix, Nhsl2, Nkx2-1, Ogfod3, Ogfrl1,
Osbpl11, P4ha1, Pals2, Paqr8, Parp16, Parp8, Pcdh1, Pcdh8, Pcyox1, Pdcd6, Pde4d, Pdpk1, Pdpr, Pecr, Pgap1, Pgf, Pgrmc2, Phactr2, Phf6, Pik3c2a, Plag1, Pld5, Plekhf2, Plekhh1, Plekhm3,
Plscr3, Plxdc2, Plxnb2, Pnpla2, Polr3g, Ppfibp2, Ppl, Ppm1f, Prkag2, Prkg1, Prr32, Prr5l, Prrx1, Ptbp1, Ptbp2, Ptbp3, Ptpn9, Ptprd, Pttg1ip, Pum3, Qki, Qser1, Qsox1, Rab10, Rab34,
Rad17, Ranbp10, Rapgef1, Rasd2, Rasgef1a, Rbm15, Rbm24, Rbm33, Rbm38, Rdh11, Rela, Rffl, Rfx1, Rfx3, Rhog, Rhoq, Rhou, Ripk2, Rnf128, Rnf217, Rnpepl1, Rock1, Rragd, Rreb1, Rsc1a1,
Rsrc2, Ryr2, Ryr3, Sack1c, Scamp2, Scd1, Scd2, Scn4b, Sema6a, Sema6d, Septin10, Serinc2, Serp1, Sertad4, Sestd1, Sh2b3, Six4, Slc10a7, Slc15a4, Slc16a1, Slc16a13, Slc25a30, Slc27a1, Slc31a2, Slc50a1,
Slc66a3, Slc9a3, Slitrk6, Smarcad1, Snai2, Specc1l, Spindoc, Ssh1, St8sia1, Stat3, Stk35, Stk4, Ston2, Stt3a, Susd6, Suv39h2, Tarbp1, Tead1, Tet1, Tfdp2, Thap2, Thop1, Tm4sf19, Tm7sf2, Tmed1,
Tmem109, Tmem184b, Tmem218, Tmem87b, Tmem8b, Top3a, Tor1aip2, Tor3a, Tpd52l2, Tpst2, Traf3, Tram2, Ttl, Tub, Ubxn2a, Unc119b, Usp2, Vamp3, Vat1, Vcf1, Vdr, Vps37b, Wdfy3, Wipf1, Xkr8,
Xrcc6, Xylt1, Yeats2, Zbed4, Zbtb20, Zbtb7b, Zbtb8os, Zcchc24, Zfp219, Zfp449, Zranb2
